Recurrent Spontaneous Abortion
Homo sapiens, miEAA, HMDD precursor

microRNAs (20):
- hsa-mir-23a
- hsa-mir-486-1
- hsa-mir-155
- hsa-mir-4672
- hsa-mir-29a
- hsa-mir-520h
- hsa-mir-25
- hsa-mir-125b-2
- hsa-mir-519a-1
- hsa-mir-27a
- hsa-mir-520f
- hsa-mir-106b
- hsa-mir-517c
- hsa-mir-522
- hsa-mir-127
- hsa-mir-3175
- hsa-mir-100
- hsa-mir-184
- hsa-mir-93
- hsa-mir-187
